Organism: Homo sapiens
Source: miEAA, miRPathDB GO Biological process mature

microRNAs (2):
hsa-miR-101-3p, hsa-miR-582-5p

microRNA set: mast cell migration
